Gene set: RL
Species: Homo sapiens
Database: Harmonizome dataset CCLE Cell Line Gene Expression Profiles
Set type: cell line
Association: gene-cell line associations by differential expression of gene across cell lines
Measurement: gene expression by microarray

High expression (749):
SPATA12, ZNF876P, CBLL2, NEU3, SERPINA9, LINC02877, FLNB-AS1, CPLANE2, AFMID, SPATA46, POLD4, CRIP3, LOC100130815, TMC2, ZNF589, SIGLEC1, MAPK10, BPNT1, CD27, LINC00593, TMEM174, APOBEC4, TGDS, KCNN3, SMARCB1,
SPATC1, HIPK4, KLLN, KCTD7, LOC100507330, WDFY4, ADAM29, CFAP65, MTA3, LOC100505622, DNAJC11, UCHL3, MRGPRX1, DDI1, CCDC38, RPAP3, PMS2P1, PTTG2, CASR, IMP4, LINC00092, OPRL1, VAMP1, ASB14, S100Z,
KLHL18, IKZF3, PSMA8, SNHG4, FOLR2, DBNL, LINC00471, RSPH6A, GHRHR, OGG1, CAMP, SENP8, CCDC13, AQP8, CDK14, S1PR2, SNX22, DEF8, GSX1, DNASE1, LYRM7, UGGT1, GTF2I, DLAT, ODF4,
ENDOU, VNN2, G6PC2, SEC14L3, OGDH, LOC286149, DNAJC3-DT, BCL6, HAUS3, CRACR2A, GCHFR, CYB5R5, LOC100505870, DIPK2B, OPALIN, SYPL1, FAM111B, LRRC25, GLRA2, KLHL40, VPREB3, USP2, CFAP119, LINC00487, PRDM14,
LOC284933, RECQL5, PEX5, TAT, SLBP, TRAV27, DNAJC9-AS1, C1orf220, LINC00112, CCM2, FAM186B, PARK7, ZNF804B, ITSN2, DEFB121, TIPIN, STAP1, TIMM8B, NT5C1A, BCL2L11, GNB3, PNRC2, RAB30, DYNLT2, OR5I1,
USP34, TCP11L2, NDC1, YAF2, HNRNPCL1, PDZRN4, KCNMB4, ACADM, ELL3, UVRAG-DT, BTNL2, ZNF81, ITFG2, PSKH2, PTPN18, POU2F2, CD22, RGS19, LPAR5, MRPL51, TLR9, C2CD3, ASB2, GNGT2, TRBV25-1,
CYB561A3, DISC1, NOL12, TASOR2, DNAI1, GLRA3, PPHLN1, MAST2, CELA3A, ATE1, CD1C, WFDC11, FER1L6-AS1, DLG2, CNOT4, CHEK1, EEPD1, MYO9A, METAP2, GEMIN7, E2F5, MRPS33, USP12, DUS2, SSMEM1,
RGS13, RELT, IGKV4-1, KRTAP4-3, ZNF800, RITA1, NOL7, NLRP9, TXLNB, DCST1, OVOL3, ESR2, ZC3H12D, MRM1, BEND4, CIB4, MARCHF8, NCKAP1L, RNGTT, CIMIP2B, ASB16, PALD1, PTPRCAP, C16orf86, LAMTOR4,
MFNG, DESI1, HTR6, CENPM, MC4R, SNAP23, FANCD2OS, LOC283194, NLRC4, ITPRIPL1, LEKR1, LRRC52, ATP13A4, IFI30, SHISAL2A, MLNR, SH2B2, TNIP2, MZT1, POLR2D, AASDHPPT, POLR3B, CDC40, PACSIN1, GTSE1-DT,
RIPOR2, CAB39L, SLC25A27, PRPS1L1, CIDEA, INHBC, RWDD2B, ATP5MG, TEX9, EAF2, FAM169BP, R3HCC1L, C16orf78, DNAJC3, SLC9C2, CNR2, SFXN2, OR5P3, CHAD, OR52A1, GDPD5, OR4N4, GRAP, CLDN19, UCP1,
SYNGR1, LOC100505878, UVRAG, ZBTB37, IL25, MYOT, ASB15, HTR5A, GPATCH11, RAD51B, CWF19L2, ZNF461, SLC22A7, POLA2, PIK3AP1, MTMR12, CD300LG, ESCO2, ABI3, LOC100506922, CCNA2, SRRD, ARPP21, GGA2, LENEP,
CKS2, LINC02909, GFOD1, LRR1, ANKRD44, BFSP2, CXCR5, PPCDC, CHD4, TNFRSF10A-DT, DIS3, SIT1, NADK, SMIM20, CBL, RNF8, EXOSC3, CD79A, GCGR, HMCES, KLHL6, FLVCR1-DT, FGF17, SLC25A19, DRC10,
STAB2, NADK2, MFHAS1, DCAF12, OSBPL3, SEMA4A, BSND, FMO2, LRRC56, DDX6, SLX4, CCDC28B, ACP3, LOC100507006, MRPL48, MAPRE2, U2AF1, ELP6, ANGPTL3, EMG1, UBIAD1, ALOX5, SWSAP1, RBM28, BEST4,
GPR82, KRT85, C20orf202, PRPF38A, ANKRD19P, SPAM1, TCL6, POLR3K, RRP8, ZNF804A, SMAD5-AS1, EXOSC7, CAV3, ZCRB1, LOC388942, SOHLH1, ADAM30, MPV17L2, CABP5, HMGA1P4, MRPL4, IL23R, RXFP3, CST11, OOSP2,
LINC00310, IKBKE, EPS15L1, MFAP1, IKZF5, TREML1, SSUH2, LOC285819, ZNF619, MIR17HG, C21orf91-OT1, MYOC, IGHD, IFT54, MDN1, TMED8, BANK1, EQTN, ZBTB48, GPR52, IRAG2, ADORA2A-AS1, FAU, NCF4, DAO,
NUDT21, OSBPL10, RNF144B, PALS2, JAML, THAP6, GPR180, HDIP1, ZNF273, GPR61, DUSP21, PRDM15, TNFRSF13C, CDC25A, NEIL1, MTHFR, HAO2, LINC00687, EML6, OR8B2, MILR1, NPM3, MAP4K2, KCNE2, C9orf163,
GPN2, PNKD, CIAO2A, DFFA, GH2, BSN-DT, HLA-DQB2, TUBA4B, AFF2, PDGFD, HIKESHI, LOC339166, DEPDC5, CNGA4, H4C13, GPN3, LOC100506371, ASMTL-AS1, SLC22A24, ADGRG5, ACTR8, PVRIG, SAMHD1, XPNPEP1, ANGPT4,
SNRNP25, BTK, OTC, ACSBG2, OPN5, LYAR, TMEM239, GNAS-AS1, ITPR2, EPM2A, MBD2, ARPC2, NOL9, LINC00301, DBF4, KBTBD8, SLC2A5, VMA22, HECW1-IT1, BRAF, RFTN1, CHN2, DKFZp434L192, MEFV, LOC100505549,
FGL2, RNASEH2C, CD52, RFC3, PAPOLA, LINC00161, PCDHGC4, SCN10A, TIMM10, STOML3, ZNF718, SSBP1, AHSA1, SCGB1D1, CRNN, BORA, OPRPN, C3orf22, SIGLEC10, TIRAP, ABT1, EFCAB12, FBXO10, GAB4, DNAJC12,
OR2W1, USHBP1, LCA5L, LOC100507277, FCRLB, POM121L2, NFATC1, TMEM126B, LOC100507389, CCDC54, KLF12, LINC01618, UBE2NL, NLRP8, IZUMO4, HEATR9, SENP1, TMEM243, MTFP1, IGHV1-69, SNAPC5, NDUFB3, CD86, BICDL1, UBE2O,
ST7-OT4, ARL11, KLRG1, LOC440704, ATP6V1A, SERPINB9, GJD2, CEACAM4, MVD, SNRPD3, LOC100129034, CETN1, PRDM10, PNP, PDE6D, LOC100128993, SUN5, CD180, KRTAP2-1, ASB13, CASP16P, ZNF479, ANP32CP, PTPRC, OR1G1,
PLCG2, ATXN3L, HEMGN, ANGPTL6, SS18L2, CLEC7A, KGD4, IGSF6, C2orf80, DCK, RACGAP1P1, TTTY11, RNF126, ACTR3B, SPMAP1, FANCB, EYA3, IRGC, PER2, BPIFC, RBM45, IQCF6, INTS13, INIP, SLC15A3,
LOC100507634, BLM, LOC100507670, CCDC88A, TNFRSF4, MAPK11, PHTF2, SLC25A4, STRBP, TNNI1, DNAJC5G, SEPTIN12, ANKRD34A, NT5C3A, CLRN1, H1-6, CCDC138, TOMM5, DOK3, PUS7L, RABGAP1L, RBMY2FP, PAG1, AIP, MTMR14,
MC5R, IDE, UCHL5, CC2D2B, ZC3HC1, APAF1, ECE2, PIAS2, IGHE, PPP2R1B, CCDC167, ZFAND4, MAGEC3, TLR10, POM121L12, C15orf62, TERF2, FKBP4, ZPBP2, LSM3, TAF12, BCAS4, SPATA19, TAF5L, RGCC,
SPIB, CCDC12, BPIFA1, AVPR1A, IL27, ATOSA, TACR3, SMYD1, WDR33, HYAL6P, CPLX3, CSK, ZNF576, C2CD2L, LOC100049716, SLC25A17, LHX4, STX7, ALG10, GMIP, ZNF107, CISD1, MAP3K7CL, LOC100506858, GRB2,
IL40, RPS19BP1, SLC5A8, RTN4IP1, HTR1E, RUVBL1, WDR77, ABCA11P, ATP13A5, TMEM156, USP30, GABRQ, EIF1AD, SCAF11, FCRL4, LDHAL6A, TACC3, ADORA3, H2AZ1, C1orf50, ARRDC1-AS1, OR2K2, KLRC3, PAAF1, SLC25A12,
ACY3, RELL2, TFEB, PRX, DENND6B, EXOG, HLA-DQA1, ICAM2, CD2BP2, REC114, CD72, TTLL10, HAT1, NXPE4, KRTAP4-2, LOC283856, ATP5IF1, EXOSC1, GNG13, CD1A, RFC2, KRABD1-AS1, NHLRC4, DDN, DCAF1,
PIN1P1, GRIN2B, LOC100506302, CECR3, RPGRIP1, PUS10, DEFA5, TMEM229B, NOX3, MYH11, ROCK1, KRT73, NDUFC1, ATG3, LOC283038, HDAC1, WDR4, POLR3GL, TBC1D1, KLRC4, CCT8L2, IRAK4, TBCC, FNDC7, RAPGEF6,
LOC100506790, ZNF721, ORC5, RFXANK, CPNE5, CHRM5, ZNF117, MAP2K1, MRPS25, INSC, EXOSC9, SLC6A16, IGLL3P, POLR1HASP, USP49, MTERF4, GABRR2, IKZF1, SLC1A1, TOR3A, CARNMT1, FGD6, ZNF660, NAA50, TSN,
NLRP7, C3orf49, CD83, LOC100289495, GPLD1, TSNAXIP1, DDIAS, SPRR2G, PSMG1, FANCD2, RBM14, SNHG15, CCDC116, LOC100652972, ZNF831, PFDN6, MRPL39, MRPS34, ANKLE1, URM1, IL10RA, NINJ2, TSPAN33, MAS1

Low expression (246):
REEP3, CILK1, NUCB1, TFDP2, ACO1, NCK2, MRFAP1L1, SELENOW, CRTC3, SIGMAR1, IFT20, NPHP3, COG7, CHST12, TEX2, ENTPD6, UBAC2, CPNE2, KIF1B, CHML, LZTFL1, TNFAIP1, SERINC5, TIGD2, SLC33A1,
DPY19L4, NCOA6, MRI1, SCRN3, CHCHD6, IRF2BP2, SKI, DOCK7, KDELR1, PRXL2C, MGST3, ARFGAP3, RUSF1, SCARB2, TMEM237, UXS1, WDSUB1, TP53BP2, CRNDE, FAN1, ANKRD10, CYP2R1, OAT, CALCOCO2, RAB40B,
SUB1, SLC30A9, PTPDC1, CPD, ETV6, HARS2, FAHD1, PIGY, TRPC4AP, SDHAF3, CPOX, CIRSR, PYGB, ZMYND11, LOC93622, ACP6, ABI2, PKD2, THNSL1, CREB3L2, HEATR6, ARHGAP12, GALNT2, CLOCK, TRIM45,
RYK, SNX9, SRPK2, PANX1, ATL3, PXYLP1, IFT88, IGF2R, PIMREG, EXT2, RRAGA, ITSN1, DNAJC1, TMEM65, DSTN, RNF149, PPP4R1, DIP2B, ZBTB45, OPN3, PDE8A, WSB2, SCAPER, MAP3K4, DCTD,
ANKRD50, HS1BP3, ZBTB8A, ABHD17C, SH3RF1, GNS, YOD1, AHCYL1, SLC26A2, LUM, SOCS6, FNDC3B, PHYH, PRNP, MISO1, DGKQ, VPS37B, HEBP1, BIVM, ETHE1, BOLA1, IFT43, SMYD2, ZNF750, JMY,
PHF2, MID1, NUDT12, SDF2, PPFIBP1, WDFY1, FZD10, RNF11, RTL6, PCCA, NUDT6, P3H4, MBOAT1, LACTB, SLC44A1, TTC23, TSEN34, KLF3, ZNF133, IFNGR1, SLC25A24, ZNRF3, FBXL17, SOX4, CAPN2,
SOCS5, CYP20A1, CEP70, KLF6, DLG5, SLC38A7, BLVRA, JUN, HSP90B1, TNFRSF21, SCOC, CYFIP1, USP46, PIGS, PRR12, ACVR1, IL6ST, TRAK2, NMT2, CASK, MSANTD3, SDCBP, UBE2Q2, SLC22A5, ANO10,
LGMN, SFXN3, BTBD3, GOLM1, SH3YL1, PTPN12, LOC100129550, TOR1B, FZD6, CTSB, EDEM2, BFSP1, EFR3A, ARHGAP5, TANC1, HOMER1, ULK1, ARHGAP17, ZBTB4, PNKP, UGDH, ATP1B1, IGF1R, MARVELD1, JARID2,
RCAN1, PLCB3, SPATA20, SNX24, ADGRA3, RRBP1, FOXJ2, MS4A6E, SYNJ2BP, TP53I13, SSH1, CTNNA1, ZNF514, AMELY, ADD1, S100A13, RNF130, MEX3B, EPHX1, TCEAL1, PNMA1, ANKRD9, KBTBD7, SPATS2L, GALNT10,
HEXIM1, DYNLRB1, SEPTIN8, GLTP, ACTN1, ZFYVE16, ARHGAP21, KIDINS220, CRY1, INPP4A, NRIP1, CEBPB, WDR45, GLIS2, MACIR, FHL2, LRRTM2, PLEKHM3, TRIM51, SANBR, GPD2
